GO0030643 cellular phosphate ion homeostasis
Mus musculus, miEAA, miRWalk GO mature

microRNAs (1):
- mmu-miR-223-3p
